GO term: cyclin A2-CDK2 complex
Species: Gallus gallus
Database: Gene Ontology annotations
Description: A protein complex consisting of cyclin A2 and cyclin-dependent kinase 2 (CDK2). Cyclins are characterized by periodicity in protein abundance throughout the cell cycle. Cyclin-dependent kinases represent a family of serine/threonine protein kinases that become active upon binding to a cyclin regulatory partner.
Identifier: GO:0097124
Parent terms: is a cyclin-dependent protein kinase holoenzyme complex
Aspect: cellular component
Evidence codes: IBA biological aspect of ancestor; IEA electronic annotation

Genes annotated directly (3):
- CCNA2 (cyclin A2): part of, IBA; IEA
- CCNA1 (cyclin A1): part of, IBA
- CDK2 (cyclin dependent kinase 2): part of, IEA
